Gene set: intermediate stratum of p2ZL
Species: Mus musculus (genes given as human orthologs)
Database: Harmonizome dataset Allen Brain Atlas Adult Mouse Brain Tissue Gene Expression Profiles
Set type: tissue
Association: gene-tissue associations by differential expression of gene across tissues
Measurement: gene expression by in situ hybridization

High expression (326):
LAMP2, PCDHA1, THEMIS, TBC1D14, PCDH9, FHDC1, ADCY10, HYCC2, OXNAD1, GJC1, LCN8, PPARD, OAS2, TFCP2L1, TRDMT1, CRYBB3, LIG4, FBXO48, VSIG8, IQCK, PEAK1, TMEM139, USP44, KHDC4, CCDC60,
FBXO9, ABHD12B, ADGRF5, GLIPR2, ADARB2, HSD17B1, SPTLC2, BMPER, HAS2, PCDHB3, AKR1C4, ANKLE1, FRYL, CEND1, PTPN7, MYO5A, MRPS9, CRYBG1, SECISBP2L, FRAS1, ZSCAN21, TIPRL, TP63, FIGN, RPL27,
SENP8, SH3D19, ALX4, ANKMY1, MYH13, LSM12, QRFPR, MEIOB, HTRA4, SHD, WFDC5, TM7SF2, SOCS6, RHOU, FANCL, ZNF143, SYT9, SQSTM1, GOLGA4, ANKRD22, EXTL3, TNNT1, SLC35E2B, IL1B, RAB37,
LANCL3, PARP2, CBX4, CDC25C, SAMD5, CNKSR1, DNAAF19, DPT, AFAP1, MYLK4, LRTM2, XYLT2, MRPL57, ENAH, VANGL1, SLC22A15, SCUBE2, TLN2, SLC15A5, PALS2, LEF1, CASP16P, CHD9, EML3, ADAMTS15,
ENTREP1, PRSS27, GPR12, ERO1B, GALNT5, ICE2, TAB3, TSGA13, PLEKHA8, IFT57, AMOTL1, GSS, FABP1, SACK1E, PPP2R5D, GPR82, OR1N2, ADARB1, WDR64, IFI35, GDF11, ST6GALNAC1, CAMK1D, CDYL, MADD,
GDPD5, GBE1, RNASE9, TEX56P, IL9R, TAS2R13, ABCF1, OR1J1, GRK1, SLC25A41, MAT1A, ADAMTS19, PUF60, CAPRIN2, EHBP1, IGF1R, SWSAP1, TMEM236, ZNF558, RTTN, PRKD1, RAMP3, GARRE1, CDC6, ZNF804A,
REG4, OPLAH, RIPPLY2, CLEC12B, KCNJ2, FAM20C, NRL, HCRT, HEXIM1, ITGB3, TERB1, YDJC, COX7A1, PLEC, PRSS41, GEMIN6, ARL5C, GZMA, SLC25A37, LY6D, PTPN4, GPX1, PPM1H, IAH1, ZFAT,
RAB3C, MCU, IYD, FLNB, CLDND2, KCNC2, CORO2A, TIMM10B, OR6A2, GABBR2, GUCA2A, FCAMR, OR10V1, BTBD2, SMIM20, TPGS2, RHOB, MRGBP, HOMER2, PTPN3, MB21D2, CGAS, YBEY, TH, F2R,
RIIAD1, ATP2A2, LRRIQ3, MYO6, IRAG1, VGLL1, BACH2, UGT2A1, ASPRV1, ZNF707, PKD2, MYBPH, SMIM23, ITGAE, PPP2R5E, CHRNA4, B4GALT5, HRH3, PYCR2, NALCN, PLCB4, CFAP251, TTLL7, EVA1B, PLEKHG1,
RRAD, MLEC, CADM4, PPP4R4, TEKTL1, ABCA9, IRF6, OPN3, TUBGCP5, ZBTB38, MANBA, RCAN2, MIEF2, RCC2, FAR2, KCNH6, ACTRT2, NARF, KLHL11, WNT3A, WDR86, EEF2KMT, TFF1, EFNA4, ATAD5,
ANAPC7, COLGALT2, BTBD6, PRSS37, PCDHB11, PRKCD, SLC28A1, AKR1E2, CCDC191, MEDAG, GABRB2, ATP11C, MEFV, LHFPL6, EIF4G1, NLRC3, RAB4A, TAFA4, PLGRKT, APC, SAP18, TFEB, PRKCH, SNAPC5, TMEM163,
NELL1, FGF16, RAB38, SLC40A1, FREY1, ODAPH, SIRT1, TBC1D25, PGPEP1L, PRDX2, EML1, AGFG1, RASL11A, TMEM17, SASH1, KCNJ12, SLC45A1, CCDC136, ARHGAP28, SHISAL1, ZFAND6, ZBTB17, C1orf174, TBC1D22A, NSMF,
RETREG1, FH, CSE1L, CETN2, CSRP1, GLYAT, TOPBP1, DDAH1, RNF220, TXN, CENPC, ARHGEF37, LRRTM1, EPO, SACK1C, UROS, PEX2, BOD1L1, TBX19, CACNB2, DEPDC5, UNKL, ATRX, FUNDC2, SIAH1,
FZD6

Low expression (265):
FSCN3, ATP10B, CASP8, RABL3, GBP6, TAAR2, MMD2, LAMA3, KDM8, RGSL1, CCDC171, NUFIP1, ZFP82, LYSMD3, GPR87, BTK, MESP1, RPA3, BIK, TBC1D8B, CTSK, RSPO2, RNF41, HSD3B1, HLTF,
KCNQ4, GTF2A2, MRGPRX3, DUSP18, TAGLN2, WSCD2, DUOXA2, LY6G5C, NFYA, SLAIN2, NEURL1, PSMD12, A1CF, CYP26A1, MMP28, TRAM2, SMAD3, USB1, SLC35D4, LAYN, TMEM221, GDF9, NSMCE1, DTNA, B3GNT2,
SMURF2, NIPA2, GTSF1L, DCBLD1, LEP, ETFB, LZTFL1, CIMAP1A, OR6B1, GATA4, MMP21, TSPYL5, UPK1B, PLK5, XTBD1, KRT32, ERCC6L, EPHX1, OR56A4, NAF1, POLR2D, LRRK2, SLC22A25, CTDSPL, COX4I2,
COMMD2, FIGNL1, CACYBP, XKR9, PIN1, GLIS3, SFRP1, ZNF780A, IGFBP6, PRRX1, SLC9A3, METTL24, ACAT2, PCDHGB1, ADAM11, GMPPB, RAG2, EIF3K, FUNDC1, ANKEF1, AMPD1, CCR8, CYP2C8, STX19, TMEM217,
AFDN, TRDN, ITGBL1, PGC, RNF7, STMND1, HPS4, MPP4, OMP, SLC47A1, TOM1L1, WFIKKN1, CATSPER1, C12orf60, CNOT4, LGALS3, CROCC, H3C15, ACVR2A, CFAP206, COL4A6, EBF1, TLR8, ACSM4, FAM228B,
NME8, CHST15, IFNK, CFLAR, CDKL4, MOB3A, VPS26B, DNAH9, ME2, MARCHF4, RFX3, GREB1L, EML5, IL24, LPAR5, TBL1X, SUSD4, AOX1, ARHGAP33, CD7, OR10W1, BMPR1A, SLC9A9, PRSS38, GPX7,
KIF9, MAP4K1, C2CD4A, RGS14, PFKFB4, PELI2, DLGAP2, ADORA2B, C8B, GRXCR2, SEPTIN12, ACKR4, IFT46, GORASP1, ZNF780B, TMEM109, COG4, C1QTNF9B, CFAP65, CLN8, ZNF446, ADAMTS12, MCEMP1, NUDCD2, RYR2,
TMCO4, SLC6A14, DENND3, SLC39A6, RILPL2, SMOC2, INHBC, CMTM7, AHSG, SLC9A5, LOC100129520, MPZL2, RIC1, TSR3, RBIS, COL5A1, PRELP, RAB34, PLSCR1, QRFP, GASK1B, TMEM255B, VSIG10, C1GALT1, SMOC1,
TMEM181, METTL18, MMP11, SLC15A3, SLC7A14, ATP6V0A4, SLC22A16, TG, CATSPERD, TSPAN31, ACTN1, TMEM219, SOX5, ATAD2, DPP3, TRPC5, CIC, WFIKKN2, FXYD1, ADCYAP1R1, OCSTAMP, BLZF1, CEP72, ADAM18, EXOC5,
ENSA, CPA1, KIF4A, CCDC18, ZNF667, RPS10, MKRN2OS, PEX26, SHISA2, KLF11, OR13D1, RHPN1, STAG1, TTC38, PTBP3, TBX10, PTPRU, GMIP, CFAP91, FIBCD1, CFI, YPEL1, CKAP2L, KDM5C, INTS8,
TMBIM4, KCNG1, GARIN5A, KLHDC8B, RHBDL3, EXPH5, P2RY10, MEOX1, FASLG, PCSK5, SLC25A14, BOLA1, FBN1, LMNB2, SNX11
